Organism: Homo sapiens
Source: Gene Ontology annotations
Aspect: cellular component
Further genes annotated only to more specific terms: 1155
Evidence codes: IBA biological aspect of ancestor; IDA direct assay; IEA electronic annotation; IMP mutant phenotype; ISS sequence or structural similarity; NAS non-traceable author statement; TAS traceable author statement

Genes annotated directly (101):
- ACTB (actin beta): part of, IDA PMID:17289661
- ACTN4 (actinin alpha 4): part of, IDA PMID:17289661
- AKAP8L (A-kinase anchoring protein 8 like): part of, IDA PMID:11402034
- APOBEC3F (apolipoprotein B mRNA editing enzyme catalytic subunit 3F): part of, IDA PMID:16699599
- APOBEC3G (apolipoprotein B mRNA editing enzyme catalytic subunit 3G): part of, IDA PMID:16699599
- ATXN2 (ataxin 2): part of, IDA PMID:16835262
- BOP1 (BOP1 ribosomal biogenesis factor): part of, IDA PMID:18809582
- BRCA1 (BRCA1 DNA repair associated): part of, IDA PMID:18809582
- CBX5 (chromobox 5): part of, IDA PMID:19617346
- CELF1 (CUGBP Elav-like family member 1): part of, NAS PMID:10893231; IBA
- CELF2 (CUGBP Elav-like family member 2): part of, IEA; IBA
- CPSF6 (cleavage and polyadenylation specific factor 6): part of, IDA PMID:18809582
- DAZAP1 (DAZ associated protein 1): part of, IMP PMID:10857750; IBA
- DDX1 (DEAD-box helicase 1): part of, IDA PMID:18809582
- DDX5 (DEAD-box helicase 5): part of, IDA PMID:18809582; IBA
- DHX9 (DExH-box helicase 9): part of, IDA PMID:11402034; IDA PMID:12711669; IDA PMID:14704337; IDA PMID:17289661; 3 more
- EEF2 (eukaryotic translation elongation factor 2): part of, IDA PMID:18809582; IBA; IEA
- ELAVL1 (ELAV like RNA binding protein 1): part of, IEA; ISS
- EPRS1 (glutamyl-prolyl-tRNA synthetase 1): part of, IDA PMID:15479637
- ERG (ETS transcription factor ERG): part of, IDA PMID:17289661
- FMR1: part of, IDA PMID:9659908
- GAPDH (glyceraldehyde-3-phosphate dehydrogenase): part of, IDA PMID:15479637
- HNRNPA1: part of, IDA PMID:17289661; IDA PMID:18809582; IDA PMID:23935072
- HNRNPA2B1: part of, IDA PMID:17289661; IDA PMID:2557628
- HNRNPA3: part of, TAS PMID:8101480; IEA
- HNRNPAB: part of, IDA PMID:17289661; IEA
- HNRNPD: part of, IDA PMID:17289661
- HNRNPH2: part of, IDA PMID:18809582; IBA; IEA
- HNRNPK: part of, IDA PMID:33174841
- HNRNPL: part of, IDA PMID:17289661; IDA PMID:2687284; IDA PMID:33174841
- HNRNPR: part of, IDA PMID:17289661; IBA
- HNRNPU: part of, IDA PMID:11909954; IDA PMID:17289661; IDA PMID:19617346; IDA PMID:9405365; 2 more
- HSF1 (heat shock transcription factor 1): part of, IDA PMID:16554823
- HSPA1A (heat shock protein family A (Hsp70) member 1A): part of, IDA PMID:17289661; IEA
- HSPA1B (heat shock protein family A (Hsp70) member 1B): part of, IDA PMID:17289661; IEA
- HSPA8 (heat shock protein family A (Hsp70) member 8): part of, IDA PMID:17289661; IEA
- IGF2BP1 (insulin like growth factor 2 mRNA binding protein 1): part of, IDA PMID:17289661
- IGHMBP2 (immunoglobulin mu DNA binding protein 2): part of, ISS
- ILF2 (interleukin enhancer binding factor 2): part of, IDA PMID:17289661
- ILF3 (interleukin enhancer binding factor 3): part of, IDA PMID:17289661
- JAKMIP1 (janus kinase and microtubule interacting protein 1): part of, IDA PMID:14718537
- L1RE1: part of, IDA PMID:16183655; IBA
- LARP7: part of, IDA PMID:19906723; IDA PMID:28254838; IEA
- MEPCE (methylphosphate capping enzyme): part of, IDA PMID:19906723
- MKRN3 (makorin ring finger protein 3): part of, TAS PMID:10196367; ISS
- MRPL10 (mitochondrial ribosomal protein L10): part of, ISS
- MRPL41 (mitochondrial ribosomal protein L41): part of, IDA PMID:16024796
- MVP (major vault protein): part of, NAS PMID:38612882
- NCBP1 (nuclear cap binding protein subunit 1): part of, IDA PMID:17289661
- NPM1 (nucleophosmin 1): part of, IDA PMID:18809582; IBA
- NSRP1 (nuclear speckle splicing regulatory protein 1): part of, IDA PMID:21296756
- NUCLEOLIN (nucleolin multifunctional protein): part of, IDA PMID:17289661; IDA PMID:18809582
- NUP62 (nucleoporin 62): part of, IDA PMID:18809582
- NUP98 (nucleoporin 98 and 96 precursor): part of, IMP PMID:28221134
- PABPC1 (poly(A) binding protein cytoplasmic 1): part of, IDA PMID:17289661; IBA
- PABPC4 (poly(A) binding protein cytoplasmic 4): part of, IDA PMID:17289661; IBA
- PABPN1 (poly(A) binding protein nuclear 1): part of, IDA PMID:17289661; IEA
- PARP4 (poly(ADP-ribose) polymerase family member 4): part of, NAS PMID:11479319; NAS PMID:38612882
- PATL2 (PAT1 homolog 2): colocalizes with, ISS
- PHAX (phosphorylated adaptor for RNA export): part of, IDA PMID:28297668
- RBM14 (RNA binding motif protein 14): part of, TAS PMID:11443112
- RBMS1 (RNA binding motif single stranded interacting protein 1): part of, IEA; IBA
- RBMS3 (RNA binding motif single stranded interacting protein 3): part of, IEA; IBA
- RBMX (RNA binding motif protein X-linked): part of, NAS PMID:7692398
- RIGI (RNA sensor RIG-I): part of, IDA PMID:31006531
- RNF135 (ring finger protein 135): part of, IDA PMID:31006531
- RO60 (Ro60, Y RNA binding protein): part of, IDA PMID:17289661; TAS PMID:3200833; IBA; IEA
- RPL13A (ribosomal protein L13a): part of, IDA PMID:15479637; IDA PMID:18809582; IEA
- RPL22 (ribosomal protein L22): part of, IDA PMID:18809582
- RPL26 (ribosomal protein L26): part of, IMP PMID:16213212
- RPL27 (ribosomal protein L27): part of, IDA PMID:18809582
- RPL4 (ribosomal protein L4): part of, IDA PMID:18809582
- RPL5 (ribosomal protein L5): part of, IDA PMID:18809582
- RPL7 (ribosomal protein L7): part of, IDA PMID:18809582
- RPLP0 (ribosomal protein lateral stalk subunit P0): part of, IDA PMID:17289661
- RPS3 (ribosomal protein S3): part of, IDA PMID:17289661
- RPS3A (ribosomal protein S3A): part of, IDA PMID:17289661; IDA PMID:18809582
- RPS4X (ribosomal protein S4 X-linked): part of, IDA PMID:17289661
- RPS5 (ribosomal protein S5): part of, IDA PMID:18809582
- RPS6 (ribosomal protein S6): part of, IDA PMID:18809582
- RPS7 (ribosomal protein S7): part of, IDA PMID:18809582
- RPS8 (ribosomal protein S8): part of, IDA PMID:17289661
- RPS9 (ribosomal protein S9): part of, IDA PMID:17289661
- SLBP (stem-loop histone mRNA binding protein): part of, TAS PMID:10825184; IEA
- SRRT (serrate, RNA effector molecule): part of, IDA PMID:28297668
- SSB (small RNA binding exonuclease protection factor La): part of, TAS PMID:3192525; IEA
- SYNCRIP (synaptotagmin binding cytoplasmic RNA interacting protein): part of, IDA PMID:15479637; IDA PMID:17289661; TAS PMID:9847309; IBA
- TEFM (transcription elongation factor, mitochondrial): part of, IDA PMID:21278163
- TEP1 (telomerase associated protein 1): part of, TAS PMID:15701761; NAS PMID:38612882
- TOP2A (DNA topoisomerase II alpha): part of, IDA PMID:12711669
- TOP2B (DNA topoisomerase II beta): part of, ISS
- TRIM21 (tripartite motif containing 21): part of, TAS PMID:7832745
- XIST (X inactive specific transcript): part of, IDA PMID:33268787
- XPO1 (exportin 1): part of, IDA PMID:18809582
- XRCC5 (X-ray repair cross complementing 5): part of, IDA PMID:14704337
- YBX1 (Y-box binding protein 1): part of, IDA PMID:17289661
- ZC3H14 (zinc finger CCCH-type containing 14): part of, IDA PMID:28793261
- ZC3H18 (zinc finger CCCH-type containing 18): part of, IDA PMID:28297668
- ZFP36 (ZFP36 zinc finger CCCH-type): part of, IDA PMID:10330172; IDA PMID:15687258; IDA PMID:20702587; IEA
- ZFP36L1 (ZFP36 like 1 zinc finger CCCH-type): part of, IDA PMID:15687258; IDA PMID:20702587; IDA PMID:21832157; IDA PMID:26542173; 1 more
- ZNF827 (zinc finger protein 827): part of, IDA PMID:33174841

Genes annotated directly: part of, IEA (35):
- AGO2 (argonaute RISC catalytic component 2)
- CASC3 (CASC3 exon junction complex subunit)
- CSNK1E (casein kinase 1 epsilon)
- DYRK2 (dual specificity tyrosine phosphorylation regulated kinase 2)
- EEFSEC (eukaryotic elongation factor, selenocysteine-tRNA specific)
- EIF4A3 (eukaryotic translation initiation factor 4A3)
- ELAVL2 (ELAV like RNA binding protein 2)
- ELAVL3 (ELAV like RNA binding protein 3)
- ELAVL4 (ELAV like RNA binding protein 4)
- GSK3B (glycogen synthase kinase 3 beta)
- GTF3C1 (general transcription factor IIIC subunit 1)
- HDAC1 (histone deacetylase 1)
- IQGAP1 (IQ motif containing GTPase activating protein 1)
- JARID2 (jumonji and AT-rich interaction domain containing 2)
- JMJD6 (jumonji domain containing 6, arginine demethylase and lysine hydroxylase)
- JRK (Jrk helix-turn-helix protein)
- KDM5B (lysine demethylase 5B)
- LARP6
- LRPPRC (leucine rich pentatricopeptide repeat containing)
- LRRK2 (leucine rich repeat kinase 2)
- NFATC2 (nuclear factor of activated T cells 2)
- RNF2 (ring finger protein 2)
- RPL7A (ribosomal protein L7a)
- RPP14 (ribonuclease P/MRP subunit p14)
- RPP21 (ribonuclease P subunit p21)
- RUVBL1 (RuvB like AAA ATPase 1)
- RUVBL2 (RuvB like AAA ATPase 2)
- SLIRP (SRA stem-loop interacting RNA binding protein)
- SNU13
- SUV39H1 (SUV39H1 histone lysine methyltransferase)
- SUZ12 (SUZ12 polycomb repressive complex 2 subunit)
- TDRD1 (tudor domain containing 1)
- TDRD7 (tudor domain containing 7)
- TIA1 (TIA1 cytotoxic granule associated RNA binding protein)
- YY1 (YY1 transcription factor)

Genes annotated directly: part of, IBA (22):
- CELF3 (CUGBP Elav-like family member 3)
- CELF4 (CUGBP Elav-like family member 4)
- CELF5 (CUGBP Elav-like family member 5)
- CELF6 (CUGBP Elav-like family member 6)
- DDX17 (DEAD-box helicase 17)
- EFL1 (elongation factor like GTPase 1)
- ESRP1 (epithelial splicing regulatory protein 1)
- ESRP2 (epithelial splicing regulatory protein 2)
- GRSF1 (G-rich RNA sequence binding factor 1)
- L1TD1 (LINE1 type transposase domain containing 1)
- PABPC1L (poly(A) binding protein cytoplasmic 1 like)
- PABPC1L2A (poly(A) binding protein cytoplasmic 1 like 2A)
- PABPC3 (poly(A) binding protein cytoplasmic 3)
- PABPC4L (poly(A) binding protein cytoplasmic 4 like)
- PABPC5 (poly(A) binding protein cytoplasmic 5)
- PIH1D1 (PIH1 domain containing 1)
- PIH1D2 (PIH1 domain containing 2)
- RBM12 (RNA binding motif protein 12)
- RBM12B (RNA binding motif protein 12B)
- RBM45 (RNA binding motif protein 45)
- RBMS2 (RNA binding motif single stranded interacting protein 2)
- SECISBP2L (SECIS binding protein 2 like)

Genes annotated directly: part of, IBA; IEA (4):
- HNRNPF
- HNRNPH1
- HNRNPH3
- SECISBP2 (SECIS binding protein 2)

Shown not to apply (1):
- SRA1 (steroid receptor RNA activator 1): part of, IDA PMID:24486609

GO term: ribonucleoprotein complex
A macromolecular complex that contains both RNA and protein molecules.
Identifier: GO:1990904
Synonyms: protein-RNA complex; RNA-protein complex; RNP
Parent terms: is a protein-containing complex
Child terms with annotated genes: spliceosomal complex (211); telomerase holoenzyme complex (22); sno(s)RNA-containing ribonucleoprotein complex (27); small nuclear ribonucleoprotein complex (146); ribonuclease P complex (18); preribosome (107); RNAi effector complex (429); multi-eIF complex (2); translation initiation ternary complex (1); ribosomal subunit (185); signal recognition particle (162); pre-snoRNP complex (7); translation initiation complex (3); cytosolic translation preinitiation complex (19); histone pre-mRNA 3'end processing complex (6); TERT-RMRP complex (2)
